Lateral hypothalamic area
Mus musculus, Enrichr library Allen Brain Atlas

Set type: genes expressed above or below the brain average in a brain structure
Resource: http://www.brain-map.org/

Up-regulated or higher (301):
Isl1, Nenf, Hdac11, Frg1, Eif3m, Cdh3, Aspn, Nags, Gpr62, Arhgap36, Acp2, Ccnb1, Maged2, Baiap2l1, Tnfrsf11b, Smurf1, Vmo1, Oxt, Vash2, Spint2, Magel2, Pafah1b2, DYNLT1, Cdkn2c, Sft2d2,
Mef2a, KIAA1024L, Tent5a, Ap4m1, Gpr35, Shd, Gramd1a, Dlk1, Pnma8b, Rps15, Cd200r1, Rps21, Mpo, Smpd2, Smad2, Oprd1, Dhrs7c, Adgrg1, Slc12a4, Cd5, Gpr101, Retreg1, Ncam1, Lmo1, Slc6a11,
Nr5a1, Art4, Cd320, Nnat, Dcxr, Trim55, Mgat1, Adcyap1, Arl6, Ache, Cldn12, B3galnt1, Kcnv2, Fam89b, Alg2, Gal, Enox2, Pigl, Pcsk1n, Ldoc1, Isl2, Col2a1, Zcchc12, Bpifb1, Erp29,
Hap1, Jarid2, Ecel1, Uck2, Il27ra, Pkp3, Tnrc6a, Gpn3, P2ry10, Cct6b, Cmtm7, Ocm, KIAA0355, Sh3kbp1, Npy2r, Esr1, Epm2aip1, Dusp19, Esyt3, Galr1, Myl6b, Vat1, Tmem183a, Arl10, C6ORF165,
Ece2, Spon2, Trh, Dclre1b, Ung, Wnt3a, Mesd, Fbln1, Pcca, Lair1, Calb2, Gpx3, Fbxo10, Vps11, Pafah2, Cdk18, Or10v1, Mttp, Itih3, Pcbd1, Muc13, Cd99l2, Kmt5c, Clu, Cartpt,
Dmbx1, Appbp2, Rax, Slc10a1, Eaf2, Cldnd2, Nupr1, Spata9, Bloc1s3, Gtf2h2, Luc7l, Cbx5, Actbl2, SLC22A24, UGT1A4, Mogat2, Anxa13, Zbtb5, Mrps23, Bloc1s1, Hhipl1, Nkain2, Tmem176a, Rfx4, Plscr1,
Macrod1, C19ORF47, Baiap3, Dpt, Ahsg, Ccn4, Pdia2, ZNF483, Ndn, Ap2m1, Txndc5, KIAA0930, Dapk2, Ergic2, Fxyd6, Gnai2, Nrsn2, Peg10, Fcrl5, Ndufa12, Rgs10, Hcrt, Gnmt, Syt6, Slc7a6,
Rin2, Tcerg1l, Kif17, Jag1, Cwc15, Rxfp3, Tacr3, Gsta3, Armc2, Tac2, Col9a2, Syt15, Phospho2, Podxl2, Bpifa2, Slc24a1, Tigd2, Alppl2, Akr1b10, Colec11, Galnt5, Tbc1d16, Pmch, Nucb2, Cdk20,
Ern1, Arg1, Gpc3, Aqp2, Krt34, Avil, Adra2a, Boll, Phka1, Zxdc, Fam53a, Zscan10, Klk10, Opn1sw, Tfap2e, Mybph, Nit2, C12ORF10, Gabrp, Abcc9, Tmbim6, Wfdc5, Cnot10, Nts, Icam4,
Scara5, Ifrd2, Avp, Poldip3, Angel2, Cd8b1, Tyrp1, Hdc, Brd3, Rhebl1, Rab27b, Ascl1, Xpc, Vat1l, Hoxb8, Wdr6, Amacr, Ddx39b, Cdc42ep2, Ripk3, Gabrg1, Cd200, Insl5, Tmed4, Aamp,
Pcsk1, Accs, Mpg, Fezf1, Slc25a15, Gadd45b, Apln, Crip1, Slc25a24, Msx2, Rab27a, Xirp2, Eef2kmt, Gabrq, Tmem53, Slc3a1, Lgals2, Klhl25, Qpct, Wee2, Cln3, Fbxl4, Vwa1, Slc25a32, Rhbdd2,
C1ORF174, Tmem38b, Asb4, Lap3, Itpripl1, KIAA0895, Slc1a4, Get1, Rbmx2, Fstl5, Ucn3, Ifit1bl2, Daam1, Grb10, Clcf1, Kazn, Stat5b, Eps8l1, Ngb, Tlr6, Cog2, Bhlha15, N4bp1, Dpagt1, Ggt1,
Tnfrsf17

Down-regulated or lower (300):
Abhd6, Abraxas1, Acbd5, Adamts20, Adgra2, Akr1e1, Ankrd34c, Ankrd35, Anxa11, Aoc2, Apobr, Apoo, Arhgap42, Arid5a, Arl6ip4, Ascc1, Atg12, Atp10a, Atp6v0a1, Bag5, Bdkrb2, Bin3, Bnip1, BOD1L1, Brd7,
Brsk2, C11ORF97, C12ORF60, C18ORF54, C3ORF17, C4ORF50, C9ORF3, Cacnb4, Cbx6, Cbx8, Ccdc126, Ccdc13, Ccdc66, Ccdc91, CCL3L3, Cd72, Cep295, Cep55, Cep72, Cfp, Chm, Cibar1, Cimap1a, Cklf, Cog5,
Cog6, Coil, Col5a3, Coq9, Cox11, Creb1, Crebbp, Crnkl1, Crybg3, Csnk2a2, Cstf1, Dars1, Dgke, Dhps, Dhx16, Dixdc1, Dnase1l1, Dock3, Dpep3, Dpp8, Drc7, Dusp12, Dync2i1, Egr2, Eif3k,
Etfb, Evi5, Exoc4, Exoc5, Exoc8, Faah, Fbxl17, Fbxo42, Fibcd1, Fmo4, Foxk2, Fpgt, Fsip2, Fundc1, Fut7, Gfod1, Gipr, Glcci1, Glt1d1, Gmppb, Gnal, Golph3, Gpatch8, Gpcpd1, Grb14,
Greb1l, Grik4, Gspt1, Gtf2h4, Gtf2h5, Gucy1a2, Has3, Hdac8, Hif1an, Hoxc12, Hoxc4, Hps4, Hsd17b7, Ifngr1, Ift46, Impa1, Ing3, Ints11, Ints5, Intu, Jagn1, Katnb1, KIAA1377, KIAA1614, Kif1c,
Kif27, Klf13, Kpna1, Kpna2, Kptn, Krt12, Krt82, Ksr1, Kyat3, Lamtor3, Laptm4b, Larp4, Lats2, Lrrfip1, Lrriq1, Bap1, Mapk13, Mapk8, Mapkapk2, Mark1, Mbd2, Mccc1, Mchr1, Mecr, Mgat3,
Mipol1, Mitf, Mix23, Mllt10, Mpped2, Mrpl3, Mrpl34, Msh6, Mylpf, Naa50, Ncapd3, Ncbp1, Ncbp2, Nek1, Nlrp10, Nlrp2, Nlrp4e, Noct, Nol10, Nphp4, Nploc4, Nt5m, Nudt16l1, Nup133, Ogfrl1,
Orc2, Otog, Pabir2, Pacsin3, Pakap, Paqr9, Patj, Pcdhac2, Pcgf3, Pdcd2l, Pdcd6, Pdhx, Pex11a, Pex26, Pgbd1, Pgs1, Phf7, Pias3, Pigm, Pigo, Pih1d1, Pik3c3, Pip4p2, Plekhh2, Pno1,
Polh, Polr3a, Ppargc1b, Ppil1, Ppp1r3d, Prdm4, Prps2, Psmd9, Ptk7, Ptpn11, Rab10, Rab11fip5, Rab3ip, Rabep1, Rabgap1, Rad52, Rasa2, Rb1cc1, Rbl2, Rhobtb2, Rhot1, Rigi, Rnf20, Rnf217, Ropn1l,
Rpa1, Rwdd1, Sack1h, Scn8a, Scrn3, Sec24a, Selenoi, Serpinb12, Sgpl1, Sh3gl1, Sh3rf3, Slc25a37, Slc25a40, Slc35a4, SLC35E2B, Slc38a12, Slc6a2, Slc6a8, Slc71a2, Smad1, Snrnp200, Snrnp48, Snrpd3, Snx17, Soat1,
Acat2, Sowahb, Spata20, Spata22, Spred2, Spsb3, St3gal6, Suds3, Szt2, Taf11, Tapt1, Tbc1d7, Tbl1x, Tbx10, Tcf12, Timm10, Tmcc2, Tmem135, Tmem216, Tmem44, Tmem74, Tomm22, Tpcn1, Trim23, Trim37,
Trim8, Trp53inp2, Tspyl5, Tubgcp4, Tulp3, Ube3b, Usp36, Utp3, Vax2, Vps13a, Vps25, Vps36, Wdtc1, Zbtb8os, Zfp2, Zfp382, Zfp41, Zfp652, Zkscan6, ZNF180, ZNF317, ZNF585A, ZNF729, Zswim7, Zup1
